Organism: Drosophila melanogaster
Source: Gene Ontology annotations
Aspect: biological process
Evidence codes: IBA biological aspect of ancestor; IC inferred by curator; IDA direct assay; IEA electronic annotation; IGI genetic interaction; IMP mutant phenotype; ISS sequence or structural similarity

Genes annotated directly (6):
- CG3630 (uncharacterized protein): involved in, IEA; ISS; IBA
- RhoGEF2 (Rho guanine nucleotide exchange factor 2): involved in, IMP PMID:17021037
- CG2113 (uncharacterized protein): involved in, IEA; IBA
- RhoGEF4 (Rho guanine nucleotide exchange factor 4): involved in, IDA PMID:17011730
- CG43658 (uncharacterized protein): involved in, IC
- RhoGEF64C (Rho guanine nucleotide exchange factor at 64C): involved in, IGI with Rho1 PMID:17021037; IBA

Genes annotated directly: involved in, ISS (9):
- CG15611 (uncharacterized protein)
- CG30440 (uncharacterized protein)
- CG42674 (uncharacterized protein)
- CG43102 (uncharacterized protein)
- CG46491 (uncharacterized protein)
- cyst (cysts)
- Exn (Ephexin)
- Pura (Puratrophin-1-like)
- RhoGAP1A (Rho GTPase activating protein at 1A)

GO term: positive regulation of Rho protein signal transduction
Any process that activates or increases the frequency, rate or extent of Rho protein signal transduction.
Identifier: GO:0035025
Synonyms: up regulation of Rho protein signal transduction; up-regulation of Rho protein signal transduction; upregulation of Rho protein signal transduction
Parent terms: is a regulation of Rho protein signal transduction; is a positive regulation of small GTPase mediated signal transduction
Regulates: positively regulates Rho protein signal transduction
